Disease: immunodeficiency 14
Species: Rattus norvegicus
Database: Alliance of Genome Resources disease annotations
Description: A combined T cell and B cell immunodeficiency characterized by B- and T-cell abnormalities and onset of recurrent sinopulmonary and other infections in early childhood that has material basis in heterozygous activating mutation in the PIK3CD gene on chromosome 1p36.22.
Identifier: DOID:0111936
Synonyms: activated PI3K-delta syndrome; APDS; APDS (Activated PI3K-delta Syndrome); APD Syndrome; IMD14; p110-delta-activating mutation causing senescent T cells, lymphadenopathy, and immunodeficiency
Parent terms: is a autosomal dominant disease; is a combined T cell and B cell immunodeficiency
Evidence codes: IEA electronic annotation

Associated genes (1):
- Pik3cd (phosphatidylinositol-4,5-bisphosphate 3-kinase, catalytic subunit delta): implicated via orthology, IEA based on PIK3CD (Hsa), Pik3cd (Mmu)
